Organism: Homo sapiens
Source: Harmonizome dataset HMDB Metabolites of Enzymes
Set type: metabolite
Association: protein-metabolite associations by manual literature curation
Measurement: association by literature curation

Genes (80):
PIK3CA, PLSCR3, PIGX, PTEN, ATP11C, PLCD1, PITPNA, ATP8B4, PITPNM1, PIGT, ATP10A, PIK3CG, PLEKHA8, INPPL1, ATP8A1, PIP4P2, PIGU, PLCB2, PIGM, PLCD4, PIK3CD, PIGC, PLA1A, TPTE2, ATP10B,
ATP8A2, PIGS, PIP4P1, ACAP1, ATP8B3, PITPNM3, PLCE1, ATP11B, PREX1, INPP5D, PLCG2, PIGH, ATP10D, ASAP1, PTDSS2, PLCXD2, PIGZ, PIGF, PIGO, ATP8B2, PIGA, ATP8B1, PLCG1, PIGN, PLCZ1,
PLSCR1, PIK3C3, ATP9A, PLCB4, PIGB, PLCH1, PLCD3, PLSCR4, PIGW, PIGG, ATP11A, PLCB1, PITPNB, PISD, PLTP, PITPNM2, PIGV, PTDSS1, PIGQ, PLSCR2, PLCXD1, PITPNC1, PIGL, PLCB3, CAVIN2,
PIGY, PLCH2, PLCXD3, PLSCR5, PIK3CB

Set: PIP(18:1(11Z)/18:2(9Z,12Z))
Link: http://www.hmdb.ca/metabolites/HMDB09963
